Organism: Homo sapiens
Source: ChEA3, GTEx co-expression library
Content: the 300 genes whose expression follows the factor's most closely across GTEx samples

Co-expressed genes (300):
CACNA1A, UNCX, BARHL2, TMEM145, ZIC2, CNPY1, EN2, SRRM3, KCNK9, ZIC3, TMEM178A, PPFIA4, BARHL1, PRR35, TMEM266, ALS2, SRRM4, ZIC5, CRTAM, GABRD, FGF17, ZFYVE28, MTCL1, PAX6, LINC02054,
KCNC1, SLC35F4, ZIC4, CCDC175, SHISA8, STRC, GRM4, MYT1, VSX1, MMP24, RBFOX3, CAMKK2, AKAIN1, TFAP2E, CKMT1B, TLX3, MDGA1, XKR7, MIR124-1HG, NEUROD1, TIAM1, TRIM67, PKD1, CHN2, CBLN1,
TMC2, GRIN2C, SHF, SLC8A2, SLC6A7, GABRA6, LINC00304, MICAL2, NPTX1, CCNP, CBLN3, NRXN2, PRRT2, KCNAB3, RGS11, TMEM132E, TRIM3, CDH22, GALNT9, ADAM11, GRM1, ZIC1, DAB2IP, NEUROD2, BRICD5,
MCF2L, C20orf204, ENO2, ZBTB18, MTCL2, TLE2, ACAP3, UBAP1L, PLK5, ADAM22, IGLON5, TNFRSF25, CA10, TMEM151B, KCTD2, RNF112, PRKCZ-AS1, WSCD2, ETV1, CAMK4, FGF3, SCN2A, GACAT2, GPR137C, FSTL5,
GRIK2, SPTBN4, FAM131C, RAB26, KCND2, SCRT2, LCN8, DIRAS2, PPIP5K1, CLVS2, DISP2, SYT2, CARMIL3, VAX2, STXBP5L, MAPK8IP3, MEGF11, TUBB4A, ABCG4, SKOR1, CACNG2, HPCAL1, RIT2, ZP2, AMER3,
TRIM9, ZNF382, RAB37, FAT2, MAB21L1, KIAA0513, NRXN3, PCDHGC4, OTX2, CHD7, PAXIP1, SH3GL2, ZNF521, NREP, PCDHA8, KLHL3, PKIB, MAST1, ELAVL3, PAK5, SLC22A31, MADD, RHBDL1, PISD, ZNF702P,
STXBP1, TRIM11, YPEL4, CERS5, GLCE, GRIA4, LINC01772, VPS53, ZNF30, PHEX-AS1, LINC02010, MORN1, IGSF21, SYNGR1, SRGAP3, PCLO, LZTS3, HECTD4, DGCR5, CALN1, CCDC177, ADAM20P1, CLK4, KCNA1, KIAA0087,
SLC12A5, RASGEF1C, CDH18, GAST, VWC2, OR1F1, ANKS6, PTPRR, KCNT1, RELN, CROCCP3, TRIM46, CELSR3, SYT4, NPFFR1, COL13A1, PTH2, IQSEC3, POLB, L1CAM, CDH15, STX1B, PVALEF, HID1, KRTAP5-AS1,
ANK3, HTR5A, UNC80, KCNK1, RTN4R, PLEKHD1, OIP5-AS1, GOLGA7B, CRTC1, ATP6V1G2, RPAP2, SFI1, GRIPAP1, GNG13, ARVCF, RIMS1, FGF9, ABLIM1, KCNJ3, PPM1H, SAMD14, POLR3F, PCDHA5, KLC2, GPR83,
EPB41, FBXO44, SSPOP, ATP2B2, SNAP25, STARD4-AS1, CADPS2, CADM3, TMEM120B, RASGRF1, SBK1, IGDCC3, PCBP4, C2CD5, LRRC74BNL, PURG, PSD3, TRPM3, GPR148, STRCP1, MKRN2OS, WFIKKN1, GRAMD1B, FUT9, KDM4C,
CDR2L, TRMT9B, GPR162, CPNE9, TRANK1, MAP3K12, LINC02110, CNTN6, PDZD7, BSN, GPR158, TDRKH-AS1, ARHGEF33, LINC02693, AJM1, NDUFA6-DT, LUC7L3, ADAMTS18, PPP2R5B, CDH10, NISCH, CLSTN3, FAM241B, NMNAT2, TSPAN9,
ASIC3, LINC02552, SPOCK2, CAMK2B, SLC1A6, KCTD8, CACNA1B, NHLH2, SS18L1, BRSK2, OPCML, ADD2, PRCD, MATCAP1, PVALB, GRID2, COL27A1, B4GALNT1, HCN3, CPLX2, SPHKAP, GABRB2, PCBP3, TENM1, NDRG4

Transcription factor: NKX63
